regulation of neurotransmitter uptake
Homo sapiens, Gene Ontology annotations

Any process that modulates the frequency, rate or extent of the directed movement of a neurotransmitter into a neuron or glial cell.

Identifier: GO:0051580
Synonyms: regulation of neurotransmitter import; regulation of neurotransmitter reuptake
Parent terms: is a regulation of neurotransmitter transport
Regulates: regulates neurotransmitter uptake
Child terms with annotated genes: negative regulation of neurotransmitter uptake (3); positive regulation of neurotransmitter uptake (6); regulation of dopamine uptake involved in synaptic transmission (8); regulation of serotonin uptake (4); regulation of glutamate uptake involved in transmission of nerve impulse (4)
Aspect: biological process
Evidence codes: IDA direct assay; IEA electronic annotation; IGI genetic interaction; IMP mutant phenotype

Genes annotated directly (4):
- APP (amyloid beta precursor protein): involved in, IGI with UniProtKB:P49582 (occurs in hippocampal formation; has input UniProtKB:P36544; part of positive regulation of long-term synaptic potentiation) PMID:19118188
- DRD2 (dopamine receptor D2): involved in, IEA
- FLOT1 (flotillin 1): involved in, IDA (occurs in dopaminergic synapse; occurs in ventral tegmental area) PMID:21399631; IMP (occurs in dopaminergic synapse; occurs in ventral tegmental area) PMID:21399631
- SYNGR3 (synaptogyrin 3): involved in, IEA

Complexes and other annotated entities (1):
- Amyloid-beta protein 42 oligomeric complex: involved in, IGI with UniProtKB:P49582 (occurs in hippocampal formation; has input UniProtKB:P36544; part of positive regulation of long-term synaptic potentiation) PMID:19118188

Further genes annotated to more specific terms (15):
GDNF, RAB3B, DRD4, PRKN, DRD1, SLC17A8, GPM6B, SNCA, ATP1A2, PER2, DRD3, ITGB1, ITGB3, NOS1, TOR1A
